Disease: GARG-MISHRA PROGEROID SYNDROME
Species: Homo sapiens
Database: Rat Genome Database disease ontology annotations
Description: This disease is characterized by severe dwarfism, mandibular hypoplasia, microphthalmia, hyperopia, and partial lipodystrophy.
Identifier: DOID:9006943
Synonyms: GMPGS
Evidence codes: IAGP association of genotype and phenotype

Genes annotated directly (1):
- TOMM7 (translocase of outer mitochondrial membrane 7): IAGP from ClinVar; IAGP from OMIM; IAGP from ClinVar PMID:36282599
